# hormone secretion (GO:0046879)

Organism: Mus musculus
Source: miEAA, GO Annotations indirect mature

microRNAs (28):
- mmu-miR-149-5p
- mmu-miR-3471
- mmu-miR-1199-5p
- mmu-miR-3087-3p
- mmu-miR-181a-5p
- mmu-miR-1896
- mmu-miR-129-2-3p
- mmu-miR-7a-5p
- mmu-miR-466i-3p
- mmu-miR-9-5p
- mmu-miR-129-1-3p
- mmu-miR-3085-3p
- mmu-miR-27a-5p
- mmu-miR-1195
- mmu-miR-362-3p
- mmu-miR-134-5p
- mmu-miR-340-5p
- mmu-miR-190a-5p
- mmu-miR-3089-5p
- mmu-miR-3473c
- mmu-miR-34c-5p
- mmu-miR-1952
- mmu-miR-10a-3p
- mmu-miR-3064-5p
- mmu-miR-329-3p
- mmu-miR-3470b
- mmu-miR-7b-5p
- mmu-miR-380-3p
